Organism: Caenorhabditis elegans
Source: WormBase anatomy annotations

Genes expressed here (25):
- cho-1 (High-affinity choline transporter 1): WBPaper00049020 | enriched, WBPaper00065841
- egl-44 (TEA domain-containing protein;Transcription enhancer factor-like protein egl-44): WBPaper00055360 | enriched, WBPaper00065841
- exp-1 (Gamma-aminobutyric acid receptor exp-1): WBPaper00006173 | enriched, WBPaper00065841
- fax-1 (Nuclear hormone receptor family member fax-1): WBPaper00003941
- flp-11 (SPLDEEDFAPESPLQ-amide): WBPaper00024197 | enriched, WBPaper00065841
- gab-1 (Gamma-aminobutyric acid receptor subunit beta): WBPaper00050266 | enriched, WBPaper00065841
- glr-4 (GLutamate Receptor family (AMPA)): WBPaper00004567; WBPaper00046717; WBPaper00060815 | enriched, WBPaper00065841
- glr-5 (GLutamate Receptor family (AMPA)): WBPaper00004567
- inx-8 (Innexin-8): WBPaper00034741
- lgc-37 (Ligand-Gated ion Channel): WBPaper00050266
- lin-29 (C2H2-type domain-containing protein;Zinc finger transcription factor lin-29): WBPaper00055982
- lin-41 (Protein lin-41): WBPaper00061922
- madd-4 (Protein madd-4): WBPaper00040335 | enriched, WBPaper00065841
- npr-2 (G-protein coupled receptors family 1 profile domain-containing protein): WBPaper00046166
- ser-2 (G-protein coupled receptors family 1 profile domain-containing protein;Tyramine receptor Ser-2): WBPaper00006180
- sng-1 (Synaptogyrin homolog 1): WBPaper00004838 | enriched, WBPaper00065841
- srh-15 (Serpentine Receptor, class H): WBPaper00060815
- sup-1 (Protein SUP-1): WBPaper00041593
- syg-1 (Ig-like domain-containing protein;Synaptogenesis protein syg-1): WBPaper00033047
- unc-129 (BMP-like protein unc-129): WBPaper00046717; WBPaper00051453 | enriched, WBPaper00065841
- unc-17 (Vesicular acetylcholine transporter unc-17): WBPaper00049020 | enriched, WBPaper00065841
- unc-3 (Transcription factor unc-3): WBPaper00046717 | enriched, WBPaper00065841
- unc-4 (Homeobox protein unc-4): WBPaper00002281; WBPaper00004594; WBPaper00044613; 1 more | enriched, WBPaper00065841
- unc-62 (Homeobox protein unc-62): WBPaper00060123 | enriched, WBPaper00065841
- unc-8 (Degenerin unc-8): WBPaper00046717; WBPaper00060815 | enriched, WBPaper00065841

Genes expressed here: WBPaper00060123 (18):
ceh-100, ceh-18, ceh-20, ceh-21, ceh-30, ceh-38, ceh-39, ceh-41, ceh-44, ceh-48, ceh-58, ceh-74, ceh-82, ceh-88, ceh-89, nsy-7, zag-1, zfh-2

Genes expressed here: enriched, WBPaper00065841 (186):
acc-1, acc-4, acr-14, acr-18, acr-19, acr-9, acs-2, acy-2, agr-1, anp-1, asic-1, asp-9, B0391.14, B0391.8, bnc-1, C01C4.3, C05B5.4, C06E2.9, C06E7.2, C09G5.13, C13A2.12, C18B2.2, C24H12.1, C24H12.2, C25A6.1,
C26D10.6, cal-4, cav-1, ceh-13, ces-1, cha-1, cle-1, col-130, cutl-19, cutl-23, daf-37, del-1, dhs-16, dhs-17, dmsr-7, EGAP4.1, egl-47, elt-1, epac-1, exp-2, F02A9.1, F02E9.10, F08D12.12, F08F3.1, F08G12.3,
F08G5.19, F08G5.3, F11C1.4, F21A9.2, F22F1.2, F26E4.3, F29B9.12, F32B5.2, F32D8.7, F38B6.6, F41F3.10, F46A8.11, F46A8.9, F46C5.2, F47D12.3, F52A8.3, F54E4.4, F55C5.6, fbxb-67, fmil-1, gar-2, gbb-1, gbb-2, gem-4, glb-22,
glb-7, gopc-1, gtnt-48, H08M01.1, H14E04.2, H43I07.4, hecw-1, hot-2, hot-8, igcm-1, irk-2, K01A11.1, K01A11.8, K03H6.5, K05F1.1, K07C11.7, K09E4.4, K09F6.10, K09F6.13, K09F6.15, K09F6.6, K09F6.9, lect-2, lgc-31, lgc-36,
lgc-4, lgc-42, lin-2, linc-165, lron-14, M03E7.1, mab-9, mctp-1, mec-9, mig-1, mig-13, mig-39, mihp-1, mom-5, msh-5, ncx-4, nep-26, nlp-21, nlp-9, npr-30, npr-39, nssp-12, nssp-20, nssp-30, nssp-78,
odr-2, oig-5, pll-1, R07D5.2, R10E11.5, rabr-3, rabr-4, rhgf-1, rig-6, rrc-1, selt-1.2, sod-4, soem-1, sto-6, sulp-2, syg-2, T01C1.4, T01G1.2, T04C9.7, T28F12.1, tag-180, tag-4, tba-9, trp-1, try-7,
tsp-7, ttr-52, twk-13, twk-29, twk-30, twk-35, twk-39, twk-40, twk-43, twk-46, twk-48, twk-49, twk-7, ugt-65, unc-41, unc-55, unc-75, unc-77, W05E10.5, W10C4.1, Y119C1B.3, Y37F4.1, Y39A3B.1, Y53F4B.12, Y53F4B.51,
Y72A10A.1, Y73B6A.1, ZC155.2, zig-8, ZK353.10, ZK353.4, ZK622.5, ZK742.6, ZK757.2, zyx-1, zzz-1

Structure: SABD
Ring interneuron, anteriorly projecting process that runs sublaterally, synapses to anterior body muscles in L1
Identifier: WBbt:0004999
Parent terms: is a SAB; is a retrovesicular ganglion neuron
